Organism: Homo sapiens
Source: Comparative Toxicogenomics Database

Marker or mechanism genes (5):
- FGF2 (fibroblast growth factor 2): PMID 15682418
- JAK2 (Janus kinase 2): PMID 15781101, 15858187, 16484586, 16896569, 19154659
- PDGFA (platelet derived growth factor subunit A): PMID 15682418
- PDGFB (platelet derived growth factor subunit B): PMID 15682418
- TGFB1 (transforming growth factor beta 1): PMID 15682418

Therapeutic target genes (1):
- IFNA2 (interferon alpha 2): PMID 12924084

Disease: Thrombocythemia, Essential
Identifier: MESH:D013920
